ZMAT1 (zinc finger matrin-type 1)
Homo sapiens, ChEA3, Enrichr query co-occurrence library

Content: the 300 genes that most often appear with the factor in gene lists submitted for enrichment analysis

Co-occurring genes (299):
EGR1, COLEC11, TXNIP, ABCA1, HOOK2, PCDHB16, BHLHE40, FOS, ZBTB20, NCOA3, TSC22D3, ZC3H6, CADPS2, DLEC1, HOOK1, PTP4A3, DMD, AURKB, SAMD9L, SESN3, CREBRF, CXCL10, SMIM29, CHD6, LRIG1,
PXDN, KLHL24, BTG2, GPRASP1, DDR2, XK, HECA, IGFBP5, SLC40A1, NBEA, ANKRD12, MRTFA, SERPINB8, SYNE1, DUSP12, CTSK, ABCA5, VCAN, TINAGL1, MEF2C, ARRDC3, ATF3, IFIT3, NFKBIZ, VEGFA,
DDIT4, SGK3, ATP8A1, GPM6B, CDKN1A, PDPK1, RGS2, SYTL2, ITGA6, MTUS1, SLFN5, SGK1, DDX60, PIK3R1, VSIG2, FBXO32, PLPPR3, RIPOR2, CXCR4, RORA, OGT, ITGB8, RETREG1, AHNAK, TTC14,
LUC7L3, ZEB2, PIGU, NR3C2, DUSP6, ST8SIA4, DPYSL2, GEM, NFIA, BTG1, HDAC9, ARAP2, METAP2, NDRG1, PLXDC2, THBS1, MAFB, CELSR1, SOCS2, ID4, SORL1, GBP2, CLU, RASGRP3, ZEB1,
ZFHX4, SLC38A1, AKAP12, TRPS1, ANK1, IRS2, ARHGEF6, WSB1, PRKCSH, ADAMTS1, NEGR1, KLF4, TGFBR3, JUN, DMTF1, TMEM47, FANCA, FGFR1, PIK3IP1, ALCAM, CD44, CD36, MLF2, CCND2, SORBS2,
AHSA2P, NAV1, CPEB4, INPP4B, TET1, HHAT, PNISR, GPC4, EPAS1, BACH2, CFH, REPS2, ZNF711, ANXA1, LIFR, SSBP2, IKZF2, PRNP, SLC7A11, KLF2, NFIB, FZD9, PLPP3, ANK3, SATB1,
ENPP5, DPYSL3, KLF12, ITM2C, ARL4C, CCN2, DST, CA2, ARRDC4, NFAT5, DOCK11, CTDSP2, HPGD, IL13RA1, FGD4, PDE4B, FRY, CCNG2, PDK4, PPM1K, PHLDA1, BCL6, NR4A2, FMO4, SULF2,
AKR1B1, ANTXR2, TP53INP1, GDF15, TCP11L2, SELENOP, DCLK1, ATOSA, ADHFE1, TGFB2, LPAR1, PPP1R9A, NIBAN1, VLDLR, PSD3, MAF, MYLIP, DOCK10, EPHA4, IFI44, PDE3B, SMARCA1, CPM, SLC25A27, S1PR1,
SLC2A3, NKTR, NEDD9, BCL2, PLXNC1, YPEL2, GPCPD1, RNPC3, CXXC1, IL6ST, EDNRB, CBX7, IFIT2, PCLO, INTS6L, OTUD1, TNFSF10, PLCB1, GRB14, SIPA1L2, ZBTB16, ARHGAP42, TNIK, PKN1, KCTD12,
GSAP, HOOK3, MBNL3, CNKSR2, RGS18, RALGPS2, COBLL1, ZFHX3, TLR3, KLF9, KANSL1L, TNS1, TOX, FOSB, CITED2, ZFP36L1, CLMN, SLC46A3, NAV2, GC, PLEKHB1, TIMP3, PDE4D, SENP7, CYP1B1,
CD74, NREP, DAPK1, EPHX1, NEAT1, CSF1, GPC3, HBEGF, BAZ2B, ID3, KIT, FOSL2, STAG2, TSPOAP1, GATM, ITPR1, TNS3, LRRK2, ARHGAP6, NR1D2, SLC8A1, POLR2D, VIM, ID1, SPATA13,
LRATD2, ZNF292, CHEK2, FADS1, VAV3, INSIG1, ADRB2, CLEC2D, PCMTD1, IGF1, GPR155, SYNE2, CELF2, NT5E, CSAD, RCAN2, ENPP4, ALDH1A1, IFIT1, SOCS3, GSN, PARM1, KDM7A, CXCL12
